Transcription factor: ZNF524 (zinc finger protein 524)
Species: Homo sapiens
Database: TFLink, small- and large-scale evidence

Targets (316):
ACAT2, ACKR2, AGO3, AJUBA, AKAP9, ALG11, ANKRD13A, ARHGEF12, ARID1A, ARMH3, ASAH1, ATG2A, ATP7B, ATXN2, AURKAIP1, B3GALT6, B4GAT1, BET1, BET1L, BMS1, BRCA1, BRF2, BRMS1L, BRWD1, C11orf68,
C17orf75, C1orf159, C1orf35, C5orf24, C6orf136, CACNB3, CARS1, CCDC107, CCDC124, CCDC6, CCNG1, CCNI, CD2AP, CDC42SE1, CDON, CELSR3, CENPU, CEP57L1, CFAP20, CFAP418, COPS7B, CSTPP1, CTNNB1, CUEDC2, CZIB,
DDX50, DDX55, DIAPH1, DMAP1, DNM3, DOCK7, DPYSL5, DRAP1, DRG2, DUS1L, DUSP1, EFCAB7, EFNB3, EGR2, EIF2D, ELOVL7, EMC10, ENSA, EPHA2, ESRP2, EXD3, EXOC7, FANCC, FBRSL1, FBXW8,
FCHSD2, FGFR1OP2, FOXJ3, FOXL1, FRA10AC1, FRMD4B, FRS3, GABPB1, GABPB2, GANC, GAPDH, GARIN5A, GBA1, GLOD4, GNAS, GNB2, GSTCD, GTF3C5, HACD3, HAP1, HCFC1, HDAC2, HDAC8, HDDC3, HELB,
HEXIM1, HMG20A, HOXA4, HPS1, IFNLR1, IL23A, ING5, INO80, INTS12, INTS13, ITFG2, ITGB3BP, JMJD4, JPT1, KAT6B, KCTD5, KDM1A, KLLN, KLRG1, KMT2E, KMT5B, LLGL2, LRFN4, LRP1, LRRC59,
LSM2, LUC7L, M6PR, MAML3, MAP3K10, MAP3K5, MARCHF4, MARCHF8, MAX, MCRIP2, MED25, MED26, METTL26, MIB2, MICU3, MMAB, MOB1A, MPHOSPH9, MRM3, MRPL39, MRPL4, MRPL44, MRPS2, MTERF4, MTF2,
MTG1, MTRFR, MVK, MXD3, MYLIP, MYO1C, MYO3A, NBPF12, NBR1, NCAM1, NDST2, NDUFA10, NDUFC1, NDUFC2, NDUFC2-KCTD14, NDUFS7, NECTIN2, NELFA, NEMF, NICN1, NICOL1, NKAPD1, NKIRAS2, NLRX1, NMT2,
NOC2L, NOP16, NOP56, NOXA1, NPM1, NR2C2, NR2F6, NREP, NSD1, NSFL1C, NUBP1, NUCKS1, NUS1, OCEL1, OCIAD1, ODAD2, P3H3, PAN2, PBLD, PCDH9, PDE6D, PDE8A, PDHB, PEAK1, PFKFB3,
PGBD2, PIERCE1, PIH1D2, PIK3R3, PLA2G15, PLCD3, PLCXD1, PLEC, PLEKHA8, PLEKHG2, PLK3, PNPLA3, POFUT3, POLR3E, PPCDC, PPEF1, PPP2R5B, PRICKLE4, PRKAA1, PSME2, PTEN, PTOV1, QTRT1, R3HCC1, REL,
RERE, REXO4, RFC1, RFX1, RIC8A, RNF31, RNPS1, RPL11, RPL29, RSL24D1, RSPO3, RTEL1, RTEL1-TNFRSF6B, SALL2, SAMD8, SARAF, SBK1, SCN1B, SDF4, SEC13, SESN1, SF3A3, SGMS1, SLC16A1, SLC25A6,
SLC27A5, SLC33A1, SLC39A3, SLC41A2, SLC44A1, SLC4A2, SLCO5A1, SMARCD2, SMG7, SNAP47, SOD2, SOX13, SPPL3, SRRM2, SSBP3, STMN3, STX16, STX16-NPEPL1, TFAP2A, TGS1, TLE3, TM9SF4, TMEM101, TMEM183A, TMEM187,
TMEM248, TMEM68, TMEM87A, TNPO1, TOP3B, TPI1, TRIM26, TSHZ2, TSPAN9, TTLL7, UBB, UBTD1, UCHL1, USP30, VARS1, VPS33A, VPS37C, VPS9D1, WDR11, WDR24, WDR76, XKR6, XKR8, ZBED8L, ZBTB40,
ZCCHC24, ZCCHC4, ZDHHC1, ZKSCAN2, ZKSCAN3, ZNF205, ZNF276, ZNF3, ZNF34, ZNF382, ZNF593, ZNF594, ZNF649, ZNF829, ZNRF2, ZSCAN12
